Pancreas (part 5 of 5)
Homo sapiens, Enrichr library Jensen TISSUES

Set type: genes or proteins expressed in a tissue or cell type
Resource: http://tissues.jensenlab.org/

Genes, continued:
ELMO3 ANG CHRDL2 FAM24B KRT6B FANK1 PAK1 NBEAL1 UNC79 PRSS53 H3C1 DUSP11 POU6F1 GYPC NUP214 FOXD3 DAAM1 CMAS STAM2 NEURL1B KCNIP2 TLCD4 SURF4 OCLN MCF2L
TMEM41A NMT2 TMEM134 FKBP1C TRMO GLT8D1 NDNF MRGPRX2 GYPA SLC1A4 RGPD6 ARFGEF2 LSM2 KRABD4 AMER2 SYNC CNTF ARL11 S1PR4 BPNT2 STRN PHTF2 KIAA0930 NEK8 SLC35F4
ZP3 C10orf62 MRPS6 MTHFSD PIH1D2 FOXA3 PROC SCRN2 ATP5PF CELA2B C3orf18 SLC7A8 TMPRSS15 NUFIP1 ZBTB44 FMN2 PBK MT1M SOX17 DISP3 KIF25 TMEM52 SEL1L STAP2 CRYM
NR2C1 KRT75 TUBG1 NFE2L2 C8G NPR1 ADAMTS10 ATPAF2 USP46 GPR17 MAPT PURA ZGRF1 TLCD1 CYP2E1 LCMT1 ZBED2 SGCG CHP1 COPRS PARVB GMPR DDIAS OR10V1 PTCHD1
TFR2 SORBS2 GPAT2 PAPSS1 RAB28 RPP25 ZNF540 DPY19L3 MOB1A REXO4 PGLYRP4 DDX42 RFT1 SHC3 RNF19B MTPN ALG10 OR7A5 NUDT8 KRT7 TNMD MEI1 LPAR2 TP53I11 SMIM15
ZNF79 KIF1C FHIP1B DLX4 MEGF10 RFX5 DSC1 PLPPR4 LGALS3 SRPRB EIF3B CALHM4 GBA1 SHLD2 ALCAM KRT39 WDR27 UBR1 RSL1D1 PLEKHA3 GNG10 PARVA MFAP3 FKBP1B F8
MCM3AP HTR6 STEEP1 BAIAP2L1 ALOX5 RCBTB1 TNRC18 RAD23B MAP3K21 NKX3-2 CTSW HGD NFAT5 REDIC1 SLC68A1 RADX WDR36 PRAC1 TTC27 SLFN5 PSG1 RYK TRIM33 RAB41 PCBP1
PWWP3B FEM1B SFT2D3 ITGAX IGLON5 ACSF3 ST18 C11orf65 ST3GAL4 MROH9 TMTC1 ACO2 DYNC2I2 PORCN PRIM1 SLC25A22 VPS41 ZMAT2 BEST2 STRADB ZNF791 DUOXA2 COPS5 DNAH3 COL5A2
GANAB DDX19A HELQ RBPJ ZNF280D RBM8A MAP2K6 ZNF443 PPM1N ZC3H11A MTCH1 TTC28 PHLDB3 DRICH1 MASP1 ABCD1 F5H5A5 DYNC2I1 NOS3 FBXL7 KIF20B BAG5 POFUT3 TLR1 FLYWCH2
CCDC85C C6orf136 ATP6V1B2 ANKRD46 CYB561D1 QSOX1 EPO GALC LRP2 CDR2 MMS19 MZT2B KPRP TBPL1 ASPA MIPEP ARPIN EMCN RPS25 SF3B2 RIPPLY1 TTC32 CATSPERT RPS27L SCGB1C1
SMS SIRPA MAPK4 KASH5 DRC3 TRIM4 AP1G1 PTBP3 TOPBP1 BTBD18 ZNF148 TGM5 ZC2HC1C SLC16A4 KRTAP4-2 TRAF3IP3 MTUS1 TRMT10C PPP2R3C CPNE8 ITCH ZBTB37 ADI1 RUVBL1 TEX47
RPS16 MYL11 COA3 MAGEE2 CCDC59 LSM11 FGF7 MMP26 FRMD6 ACOD1 SNX1 PDLIM3 DNAJB12 ESCO2 ZC2HC1B MAP3K19 MRPL10 COL6A1 CD300A UBLCP1 PIK3R4 ACADVL FZR1 CRCP PTPDC1
SREK1 LAMP3 MMP8 GEMIN5 MYO5B BAG6 URI1 COL24A1 YWHAZ UBR3 WNT7A ASB8 LEUTX NRP2 RYBP MSL3 SEZ6L AMPH PPP2R1A RCOR1 ZNRF2 CFAP298 EPOP CCDC121 KCNE4
PISD DELE1 TGFBR2 KCNK10 GTF3C2 MGST3 SPTLC1 NSUN7 DCPS GXYLT1 FAAH2 RSBN1L GPR150 CCNT1 RNF217 HMGXB4 MICALL2 SCARF1 FGFRL1 RAP2C GGT6 TRAPPC6B LOC388813 NCAPG2 CDYL
FYTTD1 MRPL2 DEDD2 TMPRSS3 YQ037 MED7 SLC4A4 PRSS54 PIK3R3 EXOSC9 DSTYK PRICKLE2 RPL19 ZNF665 ARRDC3 CFAP52 SNRPA VGLL4 MBD3 FECH GSDMD SCNN1D TLCD3B EFCAB12 CHD2
PLEKHO2 CBLL2 RPS6KA5 TM9SF2 MAPK3 MPP3 SLC25A48 ZNF765 HIC2 PAX4 CEP68 ENG DFFB DGCR8 CYRIB EXOSC1 SWAP70 ZNF565 PLEKHG4B XRCC5 TFIP11 USP16 G3BP2 RALB PLOD3
TM2D2 AKR1C8 ACTL9 CASD1 RBM44 C3AR1 WFDC9 GNL3 BTN2A1 E9PJI5 PLEKHA6 NUDT17 TYW5 STAB2 HNRNPA0 TUBA8 EFTUD2 MT-ND5 FREM3 PGBD1 UBFD1 KLHL14 HOMER2 BMX DBT
TBC1D24 POLE2 IGFBP6 DMTF1 ACOX3 BUB1B CREBL2 WNT9B PFKM PACRGL ATP11C TAF1 ACAT2 VEPH1 PLCD3 ANK1 DEAF1 MYH7 PPP1R3C CD36 LSM10 ARHGEF18 KCNJ16 ATL3 MCOLN1
ST13 DEFB119 CCT8 SLC51A S100Z C8orf33 PSMF1 NEUROG2 PSME4 CST1 RHOC DEUP1 USP43 DNAJC13 STMN2 GNAQ CCDC32 TFAP2B ZNF551 CRIM1 PTF1A SACK1A MTCL3 DCAF11 LYRM4
SLC32A1 NCS1 GUCY1B1 PNPLA8 ACTR3 STX12 ATP5F1E BLCAP BST1 SETD1B RPS6KB2 PNLDC1 PPP1R36 RBBP8 USH1C SAMD12 PLA2G2E ZNF85 PLAU FAF2 BAZ2B PCSK1N EYA3 UBTD1 DDX4
HMX3 CLPSL2 TARS2 SMARCD2 AGO2 ELAVL1 ARHGAP10 HAPLN3 CREB5 CAPZA1 ACOT1 SPEG ITGAV SMU1 ZNF707 MAML1 ERV3-1 PCM1 PHF12 SKOR1 ETAA1 VTI1B NNMT THEM6 ADSL
DKK2 SPDYE4 LRP12 PEG3 COXFA4L2 MED30 ARHGEF40 DIPK1A GCN1 SDHAF4 CDH19 IGHV3OR16-10 SNX9 ST8SIA3 RRP36 HCLS1 MTIF2 SYCE3 PIGA SIPA1L2 PTN ATXN1 SLC6A9 SEC23A RHOXF1
GRK3 IL33R HEYL PLSCR5 MTMR9 EFNA2 OTOA EPB41L5 MCTS1 NEO1 CNTD1 TXNDC15 CPLX2 IL23R DYNC1H1 FN3KRP MYH10 GMEB1 GYG2 SECISBP2 EHBP1L1 SAP18 ANO2 CIMAP1D DLK2
TYW1 ZNF484 ZNRD2 ZNF559 NEK5 TACC3 TREM1 UBAP1 GNG12 CRMP1 ARHGAP27 WNT16 AMBP TJAP1 GPHN MGMT KCTD20 TULP4 SGCE VPS35L TOMM6 DKFZP666M039 MDFI SELENOI CYBRD1
AUTS2 NUMB SOX8 ESRRG SLC49A3 OPRK1 PBXIP1 C1orf162 FXYD2 PPAN-P2RY11 ACSL5 CSF1 TFAP2D NAXE PLA2G4D MFSD1 CIART WASHC4 RPL41 SHPK MRPL20 KLRB1 TASOR2 SLC34A2 CARD16
RAB4B SRP9 MAPDA INTS4 ZNF585B IKBKE C19orf12 CTSC SHMT1 PELI1 PUS10 CDK11A FPR1 SP9 LIPK SH2B1 KIF12 PAQR4 ANKRD50 IL20RA COL6A6 GSAP HAVCR2 LPCAT4 PREX2
BAMBI SF3A1 SCGB2B2 TMEM258 PNOC MCEE C1QTNF7 ERH ERMAP PDGFRA SLC61A1 ARSK ATP6V1E1 PCDHB1 NCOA3 BACE1 FAM170A DYNLT3 SLC16A14 ADH6 FAM53B BRCA2 NT5C3A TJP1 ABHD3
MAOB NXF1 HSPBP1 PKNOX2 CARD14 MPO BTN3A2 MYL3 RASAL3 RAB18 POLR2L ROPN1 TMEM119 FREM2 CRACR2A NOSIP NCBP2 ADGRF3 ILK ZBED3 L1CAM ZNF627 COX5A ARID1A ARL3
NUPR1 POFUT2 TMEM218 TAGLN RABL3 PLA2G4A GLUL THAP1 WDFY4 SP8 MRPS30 ABHD14A-ACY1 H4C7 CNMD ARHGDIA PLK3 PSEN1 PAGE3 BPHL GPD1 SYDE2 NPAS3 LINC01546 ACSM2B LRRC23
ADIPOR2 SCAMP5 LRRC31 PPP1R1A MTMR10 ARMC7 TRPV6 LHX8 APPL2 RPA2 EFHC1 USP38 CGNL1 HACD3 PKIB CDC42EP3 PSMD9 DARS1 EIF2B5 PDILT HTRA1 NEIL1 SLC3A1 ZBTB32 ZCCHC2
APOBEC3A SLC17A4 CBX7 HMGB3 FBXW2 CTNS LIN9 PLCH1 REG3G COASY HNRNPH3 SRRM4 PROKR2 PIM1 AGFG1 MFSD8 ACOT11 RIBC1 MIEF2 UFL1 RTKN SULT1C4 PBX1 MMACHC RAI14
OXCT1 LANCL1 TSC22D4 CHCHD2 PSMB5 ZMIZ2 CD200 COL8A1 MDM2 RPL7A Q1AN28 CD34 JAM2 COLGALT2 PCSK7 RSPO2 AP4M1 CCDC110 F9 PPFIA3 PSMD4 ANKRD44 QARS CD5 SH2D1B
PKHD1 PLOD1 61E3 C16orf89 NRAS LCAT SYF2 PGBD5 COQ3 RNF212 OR10D3 RACK1 SPATA32 ZNF347 DYNLT5 PRORP PSMC5 SCRN3 RNF168 NKX6-1 DIP2A BFAR HAO1 PDE3B EGFL8
ARHGAP5 PRRT3 SYNPO2 PMM1 CLDN18 SOS2 FERMT1 MPHOSPH6 PAN2 GLIPR1 OSBPL1A KCNJ10 FRAT2 JCAD FAM228B SLC15A5 GPATCH8 MED9 PIK3AP1 SELENOT EEFSEC CCDC120 ENTPD4 CFAP65 SLC46A2
AKAP13 NDUFAB1 GJD2 FERMT3 DENND2D SLC16A6 SPATA20 NKX2-2 RNF169 PSMA8 MTF1 ZDHHC1 C5orf15 LRAT CT62 ITGA3 IER3 TRIM46 TGIF2LX NT5DC3 SLC49A4 BCKDHB FANCC CD99 OR8S1
DISP1 CLMB TBK1 PIGK PLK1 DENND2A HIVEP2 HIGD1A FBXL13 HECW2 EVX2 TUBB4B TBCB FMNL1 NOL3 EHMT1 KCNMA1 DAB2IP FAM167A HNF1A AGL FGF19 DGKE NDEL1 LSMEM2
TMEM170A CFAP47 OR13C8 POLRMT ALDH6A1 PTCD1 RECK RGS5 PDCD2 KIAA1755 NEK3 BCOR UBE2J1 MARCHF3 TMEM231 REEP3 TEAD2 RIPPLY2 HNRNPA1L2 FOSB CNR2 LRRC3 TCF21 TAPT1 ACSF2
KIF17 ZFX GPI ISG20L2 LAMA5 MANEA ISCA1 LDOC1 ZNF414 TENT2 GRN ZSCAN29 CYP26B1 C14orf180 EIF2AK3 DEDD TUBB4A WDR89 PIGU SLC37A2 TOR4A MPV17L CCT6A CD4 SLC13A1
RAB31 RBMY1E ISOC1 LARGE2 RANBP1 PUM2 REPS2 CAB39L FBLIM1 TASL PID1 ABTB2 SOS1 SRPK2 HMGN4 H2BC14 PGK1 LIMD2 PCSK1 GALNT13 MYL1 SYT16 RNF138 RAB3IP AIM2
ASXL1 CAPRIN1 TOPAZ1 ACSL4 S100A14 CHCHD4 NUP153 TPMT SLC25A1 DIAPH2 CREB3 SPRING1 BBS5 CCS DAPL1 SAA1 UBA1 CT45A2 IQCJ SLC9B2 AARD SENP6 LNPEP AKT3 ZBTB4
SFN ARL1 BTN2A2 PTGFRN LINC02868 ZNRF1 U2SURP CILP2 EMC4 IGFBP4 CLCN2 P2RY14 TDRD15 ARL16 GASK1B TMBIM1 ASF1A DAND5 SGTB DNAH2 GBE1 PLS3 COL2A1 RBP5 POFUT1
SPG21 MDM4 C1QTNF6 GPR107 PPP1CA ST8SIA6 CYCS ASB10 UMPS CFC1B NECAB1 PRR11 FAU IFNB1 CHP2 CHGA MOCS1 SLC24A4 GTF3C6 APOOL ZNF140 BGLAP TNK1 TFDP1 TOX4
DKK1 SINHCAF ASPRV1 LYSMD1 SLC12A9 PLEKHM3 RTL4 EDNRA GABRR2 NEGR1 GPR108 SH2D4A PRAMEF8 ANKRD34A SEC31B MCCC1 TAP1 PRR4 MTMR1 ENAH GRIP1 LMNTD2 LPXN LMF2 FGFR2
P4HA1 ZNF836 MOSPD2 MRPS15 SCG3 ZSCAN5A CDH24 NPL FOXA2 ADGRG5 BCL3 FAM153CP PPP1R26 TBL2 XIRP2 S100A6 GTF3C1 PITPNA HOXB-AS3 SLC17A7 BYSL PPP2R3A AIFM1 PUF60 SNX21
METTL21C PPP1R15A GSTM5 CDK15 REEP4 HOXA4 ANGPTL4 CCN3 SLC2A12 PHC2 CYSTM1 FICD YWHAB ATP2B2 CLDN6 DCAF8L1 C14orf93 COPS2 TTC1 C8A ARRB2 B5MC12 SEC62 CYB5D2 SCN4B
SFSWAP TLE1 NLRP10 SP3 SCN4A DCTN2 POMZP3 RAPSN TMEM244 SYT6 LINC02871 VSIG4 EPC2 ZBTB14 FBXO8 CDC25A GALM NMB PSMC6 MAPK8IP2 MRPL21 ZFP69B AP4E1 FLG2 CYB5D1
TMEM245 IPO9 TDRD5 POTEI ZFAND2A FUT7 KRT20 DHODH FAM120C SH3TC1 RDH14 BET1L IKZF1 BST2 CLEC12A RFC1 RELL1 TCEANC2 UHRF2 AGAP6 SRP14 ADORA2A LKAAEAR1 SP7 XAB2
TSSK1B MCL1 SMYD2 ANKRD10 RAP2A RDH5 FAM194C SYNGR2 ASRGL1 MICU2 UNC5B FBLN2 LARS2 DDX31 PPEF2 OVOL3 LHFPL2 KANSL1 RPL12 POLR2F SLC22A24 CFAP57 NCAPD2 LFNG SHISA6
CNTNAP1 STOML3 EML2 C1orf167 Q8NGM6 UBA52 VIPR1 XYLT1 SLC30A8 OR2T11 RPL27A GPRC5A GPBP1L1 FCGR1A NLRP12 CDKL5 NEIL2 PTRH2 ZNF8 MEIS2 GTF2A1L HSD3B1 TWF1 ANKRD6 SUMO3
GTF2F2 ERI1 KATNBL1 SERF1A USP9X SMAD1 FAM171B SPINK6 DENND1B FSD1 USP34 CLCN6 LIPM WDR83 MAPK14 DHRS1 KCNK16 TEFM SF3B4 SMNDC1 DMAP1 DBI AKAP8 ARFGAP3 TRIM28
SC5D YIPF5 UAP1L1 GARIN4 ATP4B ADISSP RHOBTB1 TSPAN17 CCDC127 TMEM204 ZNF329 ZNF506 DERL3 RABGGTB PDGFC CIMAP1C F12 PPM1F PDSS2 RRAS2 ANKRD54 ZNF713 DGLUCY DYNLL1 IL17RE
CTTN C4A TUBA4A RAB5A MRM1 TRIM72 MMP17 MKKS ZNF69 RPUSD1 VPREB3 SLC22A11 RNASEH1 CDON S100A16 MRPS35 NEB POLR3GL PAFAH2 HS1BP3 P3H2 SIX1 KLHL40 NIPSNAP3B COX7A1
LGALS12 VPS50 SOX12 TSPOAP1 MDP1 CATSPERG ZNF296 PITX1 GRID1 CLCF1 NDUFB9 WDR75 PRKCE EIF5B BPTF WDR47 NDUFAF3 NNAT ZNF3 MED25 PSMD14 INPP5K SPIRE1 ECT2L TRMT5
SOWAHA HHIPL1 GINS4 GRHL3 APCS GGTLC2 LRRC75B TMEM128 IL2RA ATP5MK ZNF169 CDHR4 TSPAN32 TEAD3 ILDR2 PCDH11X LEFTY1 APPL1 SHOC2 UBAP2L ZBTB16 ITGA1 C8B RBAK XTBD1
PI4K2B RNF121 NDFIP2 ZSCAN30 ROCK1 CXADR GBP5 NAA40 NEK1 GPER1 TMCC1 STX18 RBM18 NUDCD1 MRPL37 HSPA4L GATA4 MIGA2 KEL MSMP FAM184A H2BW1 ISLR ZBED10P ANXA8
KLC2 R3HCC1 NTF3 FAAP24 ALAS1 CTU2 LGALS7 MSRA RTL3 CD5L PRDM2 SERPINA7 ANKRD30A SHISA9 BECN1 ADD3 USB1 CISD2 NFE2L1 ELAPOR1 PDZK1 PDCD7 FDX1 ARL5C SOCS1
PWWP2A LYST NLRP9 COQ10A SLITRK6 FRG1 PGM3 TMEM167B PDZD11 ETV7 PIPOX GDI1 RPS2 CFTR THOP1 HTRA4 RPS3 ZNF70 NDRG4 ZNF90 CCN1 C6orf120 CYP2W1 MPC1 ADAM9
FAM153B ANAPC11 ATG5 FRAT1 CCL1 FOLR2 FHIP2A RUFY4 NDUFC1 LRRC34 NEUROD4 SCRIB DMAC2 TBC1D12 DSP CD59 ATP2B4 LAMTOR1 SPMIP4 TET1 DDB1 MADCAM1 PARP14 CCDC106 IL36A
TALDO1 CLN8 KCTD15 TFDP2 DESI1 MAPK6 SLC35B1 CNOT10 CTDSP1 POLR1G TMEM150C ANKFN1 CSN2 SPHK1 SETD5 CNBP H7BYR5 SLC10A3 PPY INPP5J FAM135B CSF2RB ARHGAP33 BAIAP2L2 FHIT
GNAI1 ZNF35 GTF3C5 GPR50 TSTD1 MPLKIP OR4X2 ST6GAL2 NRDE2 NOP16 PCLO SRD5A3 ACCS CPSF1 NOP9 ZFP36L2 FARSA ASB14 SLC24A2 OR10G7 LGI2 TWSG1 NAT9 CASP10 PSMC2
E2F2 CCAR1 ZBTB18 SLC66A1LP YI029 SIRT1 SNTA1 TRAF5 MYOF LARP6 ADPRH RAB40B GNG2 RNF10 NXPE3 EMILIN3 HDAC8 CRLF3 SYCE2 E4F1 ETFRF1 CWC22 ING5 SMYD3 SLC44A1
PPP1R2 STK3 E7EN36 CNTNAP4 MECR FTL MPHOSPH10 PAN3 CLBA1 GCAT PRKCZ HSPA14 DPAGT1 GALNTL5 ZFAND1 DNAJC22 PFDN6 PHC1 KIF18B ALPK1 SLC41A1 FAM234B B3GNT7 CCNJL NBPF3
THBD CENPU DSCR8 DOK7 FBXL6 ENTREP1 DLGAP1 SPIN1 FKRP RBBP7 MTOR ARMC2 ANKLE1 MMP1 ESF1 TMTC4 OR51J1 CHST4 RELN GNPAT MTRF1 ERAP1 CDC37L1 SSBP2 H2AC25
ELOVL1 ITGA4 ITGBL1 SIDT2 CLDN11 PIP RBM11 HSD17B1 CHKA IFT54 UBL4A PDCD4 PARP12 GPHRA NAGPA ANKRD39 TMEM65 NAT16 SNRPD1 ATG4B RPTOR CHRM3 QTGAL SYT12 KRT222
ANO6 ARL10 NCKAP5 PON2 USP22 NDUFB6 PRKAA2 CALCRL PLEKHB1 RHOD PPP2R5D AHSA2P B3GLCT TMEM130 SLC41A3 TENT5D ATG4C HADHB HECTD4 ESM1 CSNK2A2 ZFC3H1 ACTR1B ZNF839 F5H898
ZNF236 ADAMTS7 PLCXD2 MRI1 LDB2 TOM1L1 FABP5 BICDL2 CFC1 RBMXL1 SHTN1 ANKRD33B MAF1 LOC285095 MACC1 MBOAT2 ATP2A2 ATP5MG HNRNPA1 PAPLN AMOTL2 MOS SMAD5 PRR23E GATA3
PCNX2 FGF9 AVEN I3L0A6 CLNK SLC35G2 SSTR2 HOXA1 PYGO1 MAPK12 KRT72 MAGEA11 MCUB LRSAM1 C12orf57 ADAMTS16 HPN KEAP1 HPCAL4 PGAP3 RO60 ITFG1 PANK3 CYB5B RINT1
EVI5 HBEGF ZNF281 CPEB1 CT47B1 ZNF429 HSPB8 B3GNT4 LRRC37A2 GLCCI1 GOLGB1 COL4A2 PRDX5 SDCBP2 ARMC1 SLC10A2 EXOSC4 TIGD4 SMC4 ZEB2 DNAJB2 BAK1 ASB6 DCBLD1 POLR2H
FBXO7 CCDC182 CATIP KRT17 KMT2C ANKRD61 GDF2 XDH BEX5 OPALIN RPL30 GIT2 NPC2 GLT1D1 TMEM138 FKTN FSTL5 NECAB2 LRIG1 TSPAN31 ZNF572 MORC2 FBXW8 EPHB2 KCNAB2
VWF WDR83OS CHD1L TMEM38B FIMP1 YWHAG AKTIP KIF6 FBXO11 UBP1 TMEM266 INTS10 ANKRD13A NAPRT ZSCAN25 NIBAN3 PARP6 TMEM108 TNFAIP2 PIGO ESCO1 AHI1 CD93 RAB8A YEATS4
OR2K2 DCLRE1A ACSM5 RNF4 BCORL1 RET RBM47 KIF14 R3HDM1 ABRA FUT3 ST3GAL5 RBM28 ARID5A ZNF300 SCP2 TNNC2 VHL GALNTL6 HDAC7 MTAP TTC4 ALG13 CNRIP1 RBL1
ADPGK COL14A1 PIP5K1B CBL HS6ST3 NIFK GPX4 PRAP1 MPDZ TMEM254 CCDC138 SH3YL1 PTGDS DHX57 WBP4 NPSR1 NIPAL2 SLITRK4 STXBP5L PPM1J ACAT1 PRICKLE1 CDR2L DNAJC30 UBL3
CIMIP2C MTG1 ZNF92 GPCPD1 HUS1 SPATA16 GASK1A RADIL ARHGAP36 NLGN2 LRRC41 THAP5 NKIRAS1 BDP1 UGGT1 SHISA7 FAM21D ATOH8 ARL6 SLC4A9 PTPN9 TMEM175 SAP30 CASKIN2 AKIP1
HDHD3 TENT5C HNRNPUL1 EXOC6B RGS7 TMEM179B ARL8A RBIS GPX7 LSS MAGEE1 EP400 DIABLO BRAP GGA1 PLAC9 DENND4C ARHGAP4 ALG3 TAF5L PRR14 ROPN1L LTA4H LPIN1 OSBP2
C19orf38 ARID5B GRM7 C5orf58 ABHD10 ZNG1E NR4A1 TMC7 ZFP30 TAF7L PON3 NXPH2 ZBTB7B DHRS4L2 ZNF701 VNN1 CNOT8 TMEM87A TEPSIN GMPPA GADD45GIP1 COQ7 F8A3 INTS7 FMR1NB
FOXD4L5 ENOSF1 SHISA5 EREG ATP6V0C H2BW2 ELAC2 SKIL SPTY2D1 DCUN1D5 B4GALNT1 LRRC7 ZC3HAV1 RAP1B SUCLG1 TMEM101 FNDC7 ZNF880 I3L0F6 SDCCAG8 DNAL4 PLAAT1 COMTD1 FADS1 FLT3
NOLC1 MXRA8 FAM177B AC002321 C9JYP6 CDYL2 SS18L2 KIAA0319L BLVRB Q6ZRK0 SPOCK2 PDIA2 MAFB GOLT1A LRRC43 CCDC169-SOHLH2 XRRA1 TACC1 RNASE8 GLB1 NPAT CCNC NEUROD1 CHIC1 EIF3H
BCL10 ALDH1A2 TBC1D1 EFHD1 MFN1 ZSCAN20 ZNF212 PDK2 PABPC1 ZSCAN18 VASH1 LIMA1 AMPD3 RGS18 PTPRG YTHDC2 TASP1 SLC12A8 CLHC1 IPO7 SEC16A IRAG2 TBC1D9B TP63 ERP44
HECTD2 NUDT10 SLC25A12 CYP27B1 UROS PRUNE1 CDK5 SH2D5 MED6 THRA RPS5 GK UFM1 CIAO2A BRMS1 SIRT6 SRP19 RELCH TRAP1 USE1 KRT15 NR4A2 OTUD7A WASH4P PNN
SMG9 RUFY3 RPA1 DNM1 ALKBH4 MAGOHB CYP4Z1 LRFN2 RHEX SKIDA1 ZG16 LLGL1 MACROH2A2 SUN5 TBC1D3F OR51Q1 DRD1 CIAPIN1 PUS3 LCA5L KMT5C TLR4 MMP24 ABHD5 SLC43A2
KRABD3 HDAC5 PHLPP2 NLRP8 PRR15L CENPL PCDH17 DNAJC17 ITM2C RAP1A FAABTP ANKRA2 BHLHA15 MATN4 EPB41L1 ZNF561 ZNF366 CCDC154 AZI2 CFAP45 LOC100128264 CFAP144 SCFD1 ZNF512 CHODL
VMA12 CCDC122 GAPDH STAR ADAR OR8U3 SUV39H2 AVPR2 CHUK GIMAP2 CYP4X1 PDE4A HLA-DRB1 GCK NAGK COL19A1 TOR1AIP2 GALE IGSF9B ATG16L2 DEFB107B PXDN CROT GUCD1 OVOL1
ZFPM2 GIN1 MAP4K5 GALK2 IGFLR1 KCNH6 LAPTM5 CCZ1 DOCK3 PRG3 PARP1 RNF166 RPH3AL LIN7C KLHL27 COA7 GPATCH4 ATP2B3 SRPRA SRMS VCY1B CA11 CNTN6 TANGO6 CCSER2
PABIR3 CCNG1 SLIT2 PRPF19 ZNF652 NOTUM TMC2 ATP2B1 HNRNPAB RBM41 IL31 SLC4A11 MYO15A APBB3 LCLAT1 METRNL AFF4 PLA2G4C DCP1B UBL4B ARFGEF3 ICAM3 GORAB MSH3 LAMA3
TMEM229A CSTB PRKX KIF21B ZIC4 RBMX BTBD10 MRPS23 SPATS2L HUNK CTRL PLXNC1 C11orf21 MVB12B MINAR2 LARP7 MAGEB18 CREB3L4 PLEKHN1 SNRNP25 ODAD1 B5MCX5 POLB TPX2 PEAR1
TOMM20 ABCC12 COIL ABCD3 MYLK4 MUC3A LILRA6 SERPINI2 DCPH1 IL17C SGSM2 SLC5A5 CKM EN2 PLEKHH3 ATP1B4 FAM182B C1QTNF1 TSPAN4 CUEDC2 HSPB1 IFT140 SDHAF2 UNC13D CARMIL3
MTNAP1 SHD PPAT RABGAP1L PLEKHF1 ARHGEF17 RALGPS1 ANKRD42 TSHZ3 ROBO4 ANGPT1 OR6P1 FRMPD4 CHCT1 GADD45B CYP2U1 UFD1 POU2AF2 BCAS1 NR3C2 DOK6 PLIN2 ARHGAP35 POFUT4 NME1
KRTAP23-1 FCGR1BP DLG3 HIP1R CFAP73 MAP1S PABPC5 CACNA1H STK35 ZIC1 HPS4 PPM1K ZNF674 UBE2D3 RTBDN POU2AF3 WDR62 NFYA CEP89 RPP25L RAPGEF3 CYP4F12 GPR137C DGAT2 MS4A8
CTSS CLMN KRTAP22-2 MED21 CIBAR1 PIGX TMPRSS7 RPA3 LOC100506127 NFAM1 NME9 DIP2C NRM MRAP2 TMEM17 SHPRH LUC7L3 RIOK3 ALDH1A1 DCN WARS1 TNNT2 ZNF101 ETFDH THOC1
TEX264 AUH INPP4B DDO H1-3 DNAJB9 NOL12 GALNT8 ALPK2 ZNF417 TRAM1 SIGLEC5 CMTM3 DUSP16 CDH12 GJB5 PHETA2 Q6ZRL6 GEMIN6 KLHL41 AGR3 ASXL2 RBM7 TBC1D5 Q8NAX6
NSA2 RHOA ARHGEF11 LBP RNLS CCNJ TMC6 DOLK ADAMTSL1 PPDPF PHLDA2 PREP WAPL HSCB YWHAH RNF133 FBXW5 GAB4 CNIH3 SBNO2 COL11A2 MZB1 TRAPPC13 TPPP3 GZF1
CBLB PLEKHG6 TBR1 SLC15A1 FTH1 NUDT2 GANC KLHL32 SLX4IP PI16 ACTN1 STYK1 RALA ADAM20 MESP1 TMEM183A CCL5 ID1 PGR SF3B3 OTP EEF1D ACKR3 RPL35A LCNL1
PRMT2IP MSC ZNF792 RANBP3 AP1S1 DNAJB4 ADAMTS1 BTN3A3 TCP10L AGAP2 RPL4 ARPP19 KITLG C6orf47 PACSIN3 RWDD3 CYP2C8 C3orf52 NAV2 MRPL1 MAFA GPT2 MYO10 TXNRD2 PTCD2
VPS13B JPT1 NOTCH3 SPIN2B RNF123 SEC61G CSAD TRIM69 OCRL ARL6IP5 TMEM69 EFCAB3 B1B108 ZNF189 FAM229B ZNF790 SLC6A6 FAM50A ATP13A2 LINS1 ASMT DSEL PTPN13 MED19 ZBTB17
KLK11 LMNB1 AKR1D1 PFN3 A2M PLCL1 CYB5R1 ZNF862 DERA PRDM4 ZBTB11 FBXL12 CABP1 ZNF620 ABHD6 MRPL32 CLDND1 ZBTB22 CA4 SECISBP2L SYPL2 FCHSD1 MIER2 PCDH8 TRIQK
ARAF ABHD17B STAM LEMD3 ATXN3 HAND2 MOCS2 SNRPC DAXX RXRG KRTAP9-4 OR10X1 CPSF7 SYAP1 PRKD2 VKORC1 INTS8 TBC1D17 ZNF473 KREMEN1 MST1R IGLL1 TAAR5 PHLDA1 EARS2
NFATC3 TMEM14A CIMIP6 EID2 PRDM10 KCNJ2 NGEF MEIOB KDM2B PDCD5 PLK5 TRIML2 NCAPH DAP3 LYPLA1 CCDC7 NUDT18 RAD54B FAM133A MBTD1 TMEM150A TUBD1 PCSK2 CREBRF LMX1B
ADAMTS9 CHRNB4 SPAG8 EXOSC3 POPDC3 WIPI1 COPA RAI2 PSMD7 ALKBH8 MAMDC2 ZEB1 B9D1 IER5 COL4A3 BAALC ZRSR2P1 SPSB3 RPL22 BBS1 CDH17 VPS26C TEKT5 ZMYND8 FERRY3
PAXBP1 GARNL3 FEZ2 GNB2 KLHL29 TK1 MZT1 VPS37D LINC01600 BCLAF1 MEPCE RBBP9 AP5Z1 MID2 LRRC42 MAGED2 HCCS CCDC102B C1QTNF9 RHEB GMEB2 MAPK10 DGKI ARHGAP17 NXPE4
CPNE4 TMEM86B WDFY1 DTX3L GOLGA2 UBC GEMIN4 SLAMF7 FAM219B MED29 ZNF219 SMIM29 EFCAB11 SMYD4 HIBCH NDN KRT71 BCL2L13 RAC2 SEPTIN4 MAT2B IBA57 CSRNP2 TRAPPC6A MYO3A
SART3 CYP7B1 SV2C HHIP COPS8 SAT1 ENOX2 CLPS AKAP6 PRKAR1B MAP1LC3B2 PDE3A NLRP14 CPNE6 TRIM3 PPP1R1B SMC5 TXLNB HSPA1B KAT14 ZNF527 EFEMP2 NDUFAF6 PAGR1 ASPH
RAD21 B3GALNT2 AP2S1 SFTPB ZFPL1 IFRD2 ADCY8 WAS ARHGEF1 KLF9 JAG2 SUFU RAB20 WTIP LRRN2 DYDC2 NR5A2 RMI2 NFRKB ZNF607 CRH FAM86B2 GTF2IRD2B MAFF DZIP3
OR1M1 LIPC MAP3K7 NT5C2 RPSA DPP9 FMOD POLA1 CEP170 SERTAD2 MACIR DTD2 CALD1 MORC3 SETBP1 MAPK8IP1 THEM4 PMCH UBXN4 SNCB AMY1A VMA22 DYNLT2B DNAH10 HSPH1
PNMA1 TMEM59L TOMM34 EIF2B1 MAP3K4 SEPTIN6 SEMA7A TMEM151A MFSD11 FCF1 ENDOG H1-1 SYCP3 ANKRD29 ZZEF1 KLF1 MS4A4E SMAP2 ZNF639 LRRC70 CNOT7 FBXO32 SUMO4 FAM120AOS MED14
TPP2 SERP2 ZNF445 WBP2 HDDC2 DYNC1LI2 HM13 BIRC8 SLC12A4 SYNPO2L MS4A7 GFM2 SLC25A32 ANK3 RAB1B GALNT10 XRCC6 UBN2 LAMC1 CHCHD5 ZDHHC6 KDF1 SPAG5 HMGXB3 THRSP
SHROOM3 WSCD2 UTP4 TMEM80 TBC1D14 DZANK1 SF1 SPOUT1 FBXO44 PLA2G12A SAT2 MRPL40 SNCG PPIB BCAS3 CDK9 TCFL5 ANKRD37 ZNF599 PLSCR2 PTPN4 SPAG17 NT5C3B KRAS MRPL43
CAMK2D PGP GALP ZNF644 XPO6 MYOM3 CKAP5 MED27 CYTIP PBLD ZNF280A PSMB2 FABP3 CEP290 SLC26A2 TESMIN MRPS33 PFKP RALGDS PGAM2 SLC9D1 ZNF12 GATB F10 PTCHD4
RASGEF1C TRAF3IP2 UNG TNFRSF18 DNAJC12 KLHL23 ZGLP1 BPIFB2 FRA10AC1 AJUBA TCF3 HERPUD2 TMEM39A CFD GAS2L1 PCDH12 MRPL45 CYSLTR1 RIDA GRIN1 RBM22 SLC9A3 FLNA ITGA2B KRT40
ACAD11 KCNIP3 SMARCA4 MEGF6 VPS51 TRPM5 CYP3A5 NDUFV2 PCBP4 TAFA2 CCL28 BBS10 SLC35E1 ABCC10 PATL1 MED4 MED20 FHIP1A LRCH1 FAM3A PRKAG1 PPP1R8 AARS1 POM121L12 CRHBP
UBL7 PROCR HAGH PIGQ KLK5 LINC01545 NSD1 ATP13A5 VPS13C NAPG SYT11 KIAA1328 GLIS3 PLET1 KIF2B MRPS24 MPPED1 NPHS1 TAFA1 TRIM64C SERPINB6 PTGS2 TMPRSS11D FBXW10 URB2
ELOVL6 ANKRD40 TMEM141 DHX34 CYP4F2 SLCO2A1 WRAP53 CHST1 ACTN2 DMC1 CNIH1 KLF11 ZNF415 RFX1 FAM199X CAMSAP1 SCARB1 SLC25A13 RCAN1 TSR2 MPG NECAP1 ZNF362 C1orf216 VPS37C
ZNF442 ASIC4 VPS53 MTERF4 EVA1A ERLIN2 GPC2 MORF4L2 PDS5A AIRIM NPVF DKC1 PAIP1 COPG1 STS RBM43 S100A13 FCRL2 HEY2 SELENOK ERRFI1 C22orf39 URAD PLLP DNAI7
SCG5 SFXN5 CFAP92 ZIK1 CSGALNACT2 RNASEH2C ACKR1 ABCC4 GM2A RGL1 PROS1 LINGO2 TRMT10B ENO4 ACTR3C GABRD OR5F1 ALOX12B GJA9 ARV1 MAPKAP1 RTN4IP1 CD2AP STXBP2 APOA2
E7EPV4 FMO1 SF3B6 PNKD ACACA IRAK3 EMC10 P2RY11 MAPK8 SPART BLNK CTC1 DHCR7 MT2A TAF6 CCDC3 LCA5 CTHRC1 DRG1 VWA1 HERC6 PRPF39 UPF3B PAK2 EHHADH
CLEC4D RFLNB NDUFB5 HRC SLBP SPECC1L TIMM13 CCDC86 POLR1C CSTF3 LMTK3 SLC12A6 CCNT2 ZNF134 CFAP70 DDX47 SEC11A CCDC6 KGD4 NFKBIB CELF3 IGFBP7 HPRT1 SESN3 IL2RG
DPH3 EIF1AD SLC25A11 GRIK5 NID1 SNRNP27 ABLIM1 OBP2A KRT84 RBMS3 FMR1 SOD3 KBTBD2 ZNF784 HOXB6 AMN HS6ST2 ATP5MC3 C16orf86 RAD9B MFAP4 REST PLRG1 DHRS11 RNF216
NME5 OSMR TOMM7 FKBP10 ACTL8 MAP3K5 ZNF277 SLC25A36 HIVEP1 IPO11 GGA2 NARS2 SAMTOR NARF CACNG2 RPAP3 VIT NLRP3 MTSS2 GPR22 KLF17 SLC25A39 VOPP1 PADI2 KIFC1
SEPTIN12 EYA4 METTL9 HMOX1 C4B CYP46A1 SCD5 PLCB1 WASHC3 ESPL1 INO80C FBXL18 CHMP3 ALAD HIF1A B3GNT1 CAPN6 RAI1 TIPIN ERMN H2BC21 ASTE1 ZNF207 MTFR1 TNN
CCL4 ZNF471 DNAAF5 ZBTB33 PIKFYVE FGD2 CAMKMT ART3 MALT1 DDX10 COQ8A SPMIP9 RAD51AP2 AGFG2 RPL17-C18orf32 SOX30 E2F5 SSH1 TP53AIP1 GTPBP3 RTN2 TMEM184B PTRHD1 USP20 TXNDC11
MFN2 CA10 NEMF TXNIP RPF1 LGALS3BP PRSS55 SCAMP4 STOX1 MECP2 TENT5B MPP1 PMAIP1 APOH LOC100128374 MZT2A MTERF3 CDKL2 DDX25 EFR3B WRAP73 DVL2 TGFB1I1 PALS1 VCX
GLI1 AKAP19 LYPD3 HKDC1 CENPC PHEX ST6GALNAC4 MRPS27 SLCO4C1 GARRE1 KIF7 CMSS1 SIRPB2 AIMP2 CLPTM1 TBX5 DBP C8orf44 KCNMB3 PPP2R5C SLC22A9 PLAAT3 TP53RK ABHD17C ATF4
ARMC8 YARS1 RBMXL2 DNASE2 IL25 PYURF HBB PCGF1 CAPN5 ARRDC4 VENTX EAPP MUC7 REXO1 OR52D1 SRRD TNFRSF1B QNG1 ATP5F1C TRAF2 SLFN11 SRP72 CSF3R SLC25A29 PAK5
TMA7 C22orf15 ANKRD36 MYOM2 VIPAS39 ALG10B EGLN3 EVI2B CIMAP1A DOT1L EFCC1 FASTKD5 DCDC1 PAM16 RABEP1 COLGALT1 ERP29 CCDC66 TTLL11 TCEAL6 TACC2 OAZ3 PPID CGGBP1 MBTPS1
QPRT GLB1L AEBP1 SH3RF3 ZNF549 HSD3B7 SPHK2 KIF24 STX1A MARVELD2 LEAP2 SEC11C TMEM185A NPFF ASB12 CGN PIWIL2 C20orf202 ARHGEF7 SHANK3 ZNF654 LAMA2 ATAD2B PSMD12 DLL3
ADGRE1 MBD4 H3-4 ZNF74 AFF2 NAP1L2 WWOX CRYL1 LOC100652824 SPTB KCNQ5 FAM151A YA011 NDST2 ATP6V0A1 RASSF1 PABPC3 TEX2 KIAA1191 NAE1 THG1L SCARF2 PSMA2 KCNK6 GGT5
